# regulation of striated muscle contraction

Organism: Macaca mulatta
Source: Gene Ontology annotations
Aspect: biological process
Evidence codes: IEA electronic annotation

Any process that modulates the frequency, rate or extent of striated muscle contraction.

Genes annotated directly: involved in, IEA (4):
- MYL3 (myosin light chain 3)
- ATP1A2 (ATPase Na+/K+ transporting subunit alpha 2)
- ATP1A4 (ATPase Na+/K+ transporting subunit alpha 4)
- TNNT3 (troponin T3, fast skeletal type)

Further genes annotated to more specific terms (63):
ACE2, ACTN3, ADGRD1, ADRA1A, ADRA1B, ADRB2, ADRB3, AKAP9, ANK2, ATP1B1, ATP2A1, ATP2A2, BMP10, C11H12orf57, CACNA1C, CALM1, CALM2, CALM3, CASQ1, CASQ2, CAV3, CLIC2, CTNNA3, DLG1, DSC2,
DSG2, DSP, EHD3, FKBP1A, FKBP1B, FPGT, GJA5, GRK2, GSTM4, HCN4, JPH1, JPH2, JPH3, JPH4, JUP, KBTBD13, KCNJ2, KCNQ1, LOC694289, MYH6, NPPA, P2RX4, PKP2, RANGRF, RGS2,
RNF207, RYR2, SCN10A, SCN4A, SCN5A, SLC8A3, SLC9A1, SMAD7, SRI, STRIT1, TRPM4, TTN, ZC3H12A

Identifier: GO:0006942
Parent terms: is a regulation of muscle contraction
Regulates: regulates striated muscle contraction
Child terms with annotated genes: regulation of skeletal muscle contraction (15); negative regulation of striated muscle contraction (4); positive regulation of striated muscle contraction (7); regulation of cardiac muscle contraction (49)
